# actin-mediated cell contraction

Organism: Bos taurus
Source: Gene Ontology annotations
Aspect: biological process
Evidence codes: ISS sequence or structural similarity

The actin filament-based process in which cytoplasmic actin filaments slide past one another resulting in contraction of all or part of the cell body.

Genes annotated directly (1):
- EMP2 (epithelial membrane protein 2): involved in, ISS

Further genes annotated to more specific terms (23):
- ACTC1 (actin alpha cardiac muscle 1)
- ANK2 (ankyrin 2)
- CACNA2D1 (calcium voltage-gated channel auxiliary subunit alpha2delta 1)
- EPDR1 (ependymin related 1)
- GSN (gelsolin)
- KCNA5 (potassium voltage-gated channel subfamily A member 5)
- KCNH2 (potassium voltage-gated channel subfamily H member 2)
- KCNJ2 (potassium inwardly rectifying channel subfamily J member 2)
- KCNJ5 (potassium inwardly rectifying channel subfamily J member 5)
- KCNQ1 (potassium voltage-gated channel subfamily Q member 1)
- LUZP1 (leucine zipper protein 1)
- MYH7 (myosin heavy chain 7)
- PIK3CA (phosphatidylinositol-4,5-bisphosphate 3-kinase catalytic subunit alpha)
- RYR2 (ryanodine receptor 2)
- SCN11A (sodium voltage-gated channel alpha subunit 11)
- SCN1A (sodium voltage-gated channel alpha subunit 1)
- SCN1B (sodium voltage-gated channel beta subunit 1)
- SCN2B (sodium voltage-gated channel beta subunit 2)
- SCN3B (sodium voltage-gated channel beta subunit 3)
- SCN4B (sodium voltage-gated channel beta subunit 4)
- SCN5A (sodium voltage-gated channel alpha subunit 5)
- SNTA1 (syntrophin alpha 1)
- VIL1 (villin 1)

Identifier: GO:0070252
Parent terms: is a actin filament-based movement
Child terms with annotated genes: apical constriction (1); actin-myosin filament sliding (2); cytoplasmic actin-based contraction involved in cell motility (1); cardiac muscle cell contraction (18); myofibroblast contraction (1)
